Cell type: T cell, Salivary gland
Species: Homo sapiens
Database: CellMarker 2.0
Cell Ontology: CL:0000084
Papers: The histopathology of labial salivary glands in primary Sjogren's syndrome: focusing on follicular helper T cells in the inflammatory infiltrates. Mediators of inflammation 2014 (PMID 25177110) | The differential immune responses to COVID-22 in peripheral and lung revealed by single-cell RNA sequencing. Cell discovery 2020 (PMID 33101705) | NKp33 Receptor Upregulation in Salivary Glands of Sjögren's Syndrome Characterizes Ectopic Lymphoid Structures and Is Restricted by Rituximab Treatment. Frontiers in immunology 2021 (PMID 34594326) | Lysosomal exocytosis of HSP70 stimulates monocytic BMP6 expression in Sjögren's syndrome. The Journal of clinical investigation 2022 (PMID 35113815)
Tissue: Salivary gland
Condition: normal

Marker genes (3):
- CD3: experiment (PMID 34594326, 35113815)
- CD3D (CD3 delta subunit of T-cell receptor complex): experiment (PMID 33101705)
- CD5 (CD5 molecule): experiment (PMID 25177110)
